Organism: Oryza sativa
Source: Plant Cell Marker DataBase (part 1 of 4)
Tissue: root epidermis

Markers, experimental evidence (61):
- LOC4345095 (probable xyloglucan glycosyltransferase 3): PMID 32943451
- LOC9270565 (uncharacterized LOC9270565): PMID 32943451
- LOC4343453 (peroxidase 39): PMID 32943451
- LOC4352168 (uncharacterized LOC4352168): PMID 32943451
- LOC4340940 (xyloglucan endotransglucosylase protein 7): PMID 32943451
- LOC4333425 (uncharacterized LOC4333425): PMID 32943451
- LOC4332487 (metallothionein-like protein 1B): PMID 32943451
- LOC4344545 (fructose-bisphosphate aldolase 6, cytosolic): PMID 32943451
- LOC4343555 (probable mixed-linked glucan synthase 3): PMID 32943451
- LOC4336128 (fasciclin-like arabinogalactan protein 7): PMID 32943451
- LOC4334660 (cell number regulator 10): PMID 32943451
- LOC4336267 (BIIDXI-like protein At5g11420): PMID 32943451
- NSHB4 (non-symbiotic hemoglobin 4-like): PMID 32943451
- LOC107277412 (non-classical arabinogalactan protein 31): PMID 32943451
- LOC4333168 (expansin-A31-like): PMID 32943451
- LOC4343309 (peroxidase 7): PMID 32943451
- LOC4328531 (desmethyl-deoxy-podophyllotoxin synthase): PMID 32943451
- LOC4331935 (sulfate transporter 1.2): PMID 32943451
- LOC_Os07g31610: PMID 33352304, 33352304
- LOC4334015 (proteinase inhibitor type-2 CEVI57): PMID 32943451
- LOC4334013 (uncharacterized LOC4334013): PMID 32943451
- LOC4352488 (major pollen allergen Bet v 1-D/H): PMID 32943451
- LOC4329652 (protein disulfide isomerase-like 1-3): PMID 32943451
- LOC4341081 (peroxidase 1-like): PMID 32943451
- LOC_Os01g07060: PMID 33352304, 33352304
- LOC4348005 (phosphatidylinositol/phosphatidylcholine transfer protein SFH3): PMID 32943451
- LOC4349286 (pistil-specific extensin-like protein): PMID 32943451
- LOC4327217 (expansin-A8-like): PMID 32943451
- LOC4334670 (uncharacterized LOC4334670): PMID 32943451
- LOC4331666 (expansin-A18-like): PMID 32943451
- LOC4352582 (metallothionein-like protein 4C): PMID 32943451
- LOC4345498 (ABC transporter A family member 7): PMID 32943451
- LOC9270523 (glycine-rich cell wall structural protein 2-like): PMID 32943451
- LOC4337749 (chitinase 10-like): PMID 32943451
- LOC4333819 (uncharacterized LOC4333819): PMID 32943451
- LOC4330954 (pathogenesis-related protein PRB1-3): PMID 32943451
- LOC9271033 (xyloglucan endotransglucosylase protein 7): PMID 32943451
- Os06g0180100: PMID 32943451
- LOC4344049 (peroxidase 2): PMID 32943451
- LOC4336623 (actin-depolymerizing factor 6-like): PMID 32943451
- LOC4328052 (high-affinity nitrate transporter 2.1-like): PMID 32943451
- LOC4331637 (inorganic phosphate transporter 1-2-like): PMID 32943451
- LOC4324610 (copper transporter 1-like): PMID 32943451
- LOC4343508 (mavicyanin): PMID 32943451
- LOC4329601 (abscisic stress-ripening protein 1): PMID 32943451
- LOC107276948 (putative expansin-A27): PMID 32943451
- LOC107277353 (basic blue protein): PMID 32943451
- LOC4348774 (glycine-rich cell wall structural protein 2-like): PMID 32943451
- LOC107276362 (expansin-A25-like): PMID 32943451
- LOC4347027 (uncharacterized LOC4347027): PMID 32943451
- LOC107277064 (peroxidase 2): PMID 32943451
- LOC4348782 (putative glycine-rich cell wall structural protein 1): PMID 32943451
- LOC_Os10g39890: PMID 33352304, 33352304
- LOC107275335 (non-classical arabinogalactan protein 30): PMID 32943451
- LOC4349970 (1-aminocyclopropane-1-carboxylate oxidase): PMID 32943451
- LOC4337384 (endoglucanase 13-like): PMID 32943451
- LOC4348779 (glycine-rich cell wall structural protein 2-like): PMID 32943451
- LOC_Os10g39160: PMID 33352304, 33352304
- LOC4343240 (actin-depolymerizing factor 9-like): PMID 32943451
- LOC107279944 (serine/threonine-protein kinase RHS3): PMID 32943451
- LOC9267890 (chitinase CLP-like): PMID 32943451

Markers, scrna-seq evidence (5722):
LOC_Os01g14980.1, LOC_Os06g13880, LOC_Os05g45310, LOC_Os02g54600, LOC_Os05g27930, LOC_Os03g18590, LOC_Os04g49530, LOC_Os02g57400.1, LOC_Os03g53740.2, LOC_Os01g01870, LOC_Os04g43350, LOC_Os12g03730, LOC_Os01g48910.1, LOC_Os02g13110, LOC_Os11g34450, LOC_Os02g13270, LOC_Os03g36960, LOC_Os03g62700, LOC_Os02g34430, LOC_Os04g38320, LOC_Os01g19130, LOC_Os11g26790, LOC_Os06g13080.2, LOC_Os05g24970, LOC_Os02g41840,
LOC_Os07g46610, LOC_Os03g61670, LOC_Os11g01420, LOC_Os05g32860, LOC_Os01g52260, LOC_Os01g38510, LOC_Os01g18050, LOC_Os12g44020, LOC_Os07g31540, LOC_Os04g45690, LOC_Os07g34620, LOC_Os05g44990.1, LOC_Os12g07670, LOC_Os01g64250, LOC_Os03g21380, LOC_Os02g52010.1, LOC_Os05g05210, LOC_Os03g12470, LOC_Os08g31510.1, LOC_Os03g03334, LOC_Os02g54140, LOC_Os07g38270, LOC_Os05g39650, LOC_Os04g55860, LOC_Os12g07580,
LOC_Os05g46490, LOC_Os05g39580, LOC_Os06g11660, LOC_Os11g05120.1, LOC_Os03g02850, LOC_Os05g06780, LOC_Os05g08960, LOC_Os06g49310, LOC_Os10g39770, LOC_Os04g45690.1, LOC_Os08g02230, LOC_Os03g51640, LOC_Os05g44590, LOC_Os12g07050, LOC_Os01g40650.1, LOC_Os07g07280, LOC_Os03g11380, LOC_Os02g39560, LOC_Os02g46420, LOC_Os01g58580, LOC_Os01g42980, LOC_Os06g07030, LOC_Os07g02210, LOC_Os08g05960, LOC_Os08g42760,
LOC_Os05g18770, LOC_Os03g58410, LOC_Os10g38206, LOC_Os04g51710, LOC_Os10g41020, LOC_Os04g42620, LOC_Os01g51270, LOC_Os10g37570, LOC_Os05g38520, LOC_Os01g68310, LOC_Os02g52940, LOC_Os09g28050, LOC_Os07g12650, LOC_Os08g06460, LOC_Os01g16010, LOC_Os04g56646, LOC_Os05g51630, LOC_Os01g69920, LOC_Os09g33790, LOC_Os10g22520.2, LOC_Os12g04880, LOC_Os02g09240, LOC_Os09g30340, LOC_Os02g37480, LOC_Os05g44300,
LOC_Os09g26420, LOC_Os01g37560, LOC_Os01g39960, LOC_Os01g73450, LOC_Os10g18099, LOC_Os02g21250.1, LOC_Os01g12670, LOC_Os05g40780.1, LOC_Os02g53790, LOC_Os08g06280, LOC_Os03g53910, LOC_Os06g06115, LOC_Os11g08380, LOC_Os12g02030, LOC_Os12g36830, LOC_Os05g32544, LOC_Os06g13940, LOC_Os05g48010, LOC_Os11g03400, LOC_Os02g48610, LOC_Os02g38440.1, LOC_Os02g38210, LOC_Os02g11030, LOC_Os03g13460, LOC_Os11g09180,
LOC_Os02g52560.1, LOC_Os04g48480, LOC_Os02g57690, LOC_Os11g01300, LOC_Os02g52270, LOC_Os03g05260, LOC_Os01g08380, LOC_Os10g21000, LOC_Os07g13530, LOC_Os10g35820, LOC_Os11g34720, LOC_Os11g14544, LOC_Os07g01310, LOC_Os06g35200, LOC_Os08g08650, LOC_Os12g43580, LOC_Os06g01500, LOC_Os08g15500, LOC_Os08g33370.3, LOC_Os10g18170.1, LOC_Os09g31310, LOC_Os12g04290, LOC_Os03g60340, LOC_Os12g35320, LOC_Os05g01970,
LOC_Os01g07310, LOC_Os02g44990, LOC_Os05g48850, LOC_Os02g37330, LOC_Os01g59690, LOC_Os03g27250, LOC_Os05g02890, LOC_Os01g56180.1, LOC_Os03g61360, LOC_Os03g26970, LOC_Os09g20900, LOC_Os03g18420, LOC_Os03g10890, LOC_Os02g25900, LOC_Os04g58960, LOC_Os06g03910, LOC_Os05g38040, LOC_Os03g45280.1, LOC_Os01g37980.1, LOC_Os01g47770, LOC_Os09g26180, LOC_Os02g51730.1, LOC_Os02g42850, LOC_Os02g08500.1, LOC_Os10g28350,
LOC_Os11g30360, LOC_Os03g05730, LOC_Os03g56610, LOC_Os02g50220, LOC_Os02g42740, LOC_Os03g28160, LOC_Os03g59300, LOC_Os12g25690.2, LOC_Os02g54340, LOC_Os02g29530, LOC_Os06g49660, LOC_Os11g43900, LOC_Os08g15296, LOC_Os03g60920, LOC_Os01g05430, LOC_Os05g45320, LOC_Os05g06990, LOC_Os10g42840.2, LOC_Os08g37890, LOC_Os02g21650, LOC_Os06g01210, LOC_Os07g29450, LOC_Os09g29370, LOC_Os02g04130, LOC_Os01g67190,
LOC_Os02g16909, LOC_Os02g47780, LOC_Os05g44200, LOC_Os01g61500, LOC_Os03g38359, LOC_Os06g14510, LOC_Os04g59010, LOC_Os02g03470, LOC_Os02g03330, LOC_Os04g52890, LOC_Os01g45720, LOC_Os07g47500, LOC_Os12g29330, LOC_Os02g41800, LOC_Os02g33070, LOC_Os05g43252, LOC_Os07g30090, LOC_Os10g05970, LOC_Os04g39880.2, LOC_Os03g57569, LOC_Os12g01260, LOC_Os02g42230, LOC_Os08g01660, LOC_Os04g47530, LOC_Os03g50730,
LOC_Os03g60560, LOC_Os11g31900, LOC_Os05g41060.1, LOC_Os04g52900, LOC_Os12g02730, LOC_Os01g67290, LOC_Os06g51029, LOC_Os07g19540, LOC_Os08g16480, LOC_Os03g58390, LOC_Os10g17489, LOC_Os06g50120, LOC_Os03g05920, LOC_Os06g28990, LOC_Os01g55510, LOC_Os06g11860.1, LOC_Os02g10640, LOC_Os05g01560, LOC_Os08g42050, LOC_Os03g14450, LOC_Os03g02730, LOC_Os07g39470, LOC_Os02g30410, LOC_Os04g01250, LOC_Os03g10860,
LOC_Os03g62620, LOC_Os04g33420, LOC_Os02g32030.1, LOC_Os04g46440, LOC_Os03g05520, LOC_Os05g05940, LOC_Os04g33990, LOC_Os03g13220, LOC_Os07g26440, LOC_Os03g09020, LOC_Os12g26044, LOC_Os03g19720, LOC_Os07g08000, LOC_Os11g01550, LOC_Os05g40212, LOC_Os02g07709, LOC_Os07g04690, LOC_Os01g04260.1, LOC_Os04g41540, LOC_Os04g58055, LOC_Os01g02930.1, LOC_Os01g70780, LOC_Os09g27450, LOC_Os04g44820.1, LOC_Os02g51610,
LOC_Os08g31410, LOC_Os06g20430, LOC_Os07g49390, LOC_Os03g19890.1, LOC_Os06g12310.2, LOC_Os09g22440, LOC_Os04g58380, LOC_Os03g06980, LOC_Os11g03910, LOC_Os12g31780, LOC_Os03g58050, LOC_Os12g05715, LOC_Os02g15230, LOC_Os04g41540.1, LOC_Os04g57400, LOC_Os02g35890, LOC_Os12g40760, LOC_Os08g41780, LOC_Os10g30970, LOC_Os01g18120, LOC_Os03g30790, LOC_Os09g38350, LOC_Os08g25080, LOC_Os11g47760.2, LOC_Os02g05930,
LOC_Os01g41810, LOC_Os03g63450, LOC_Os01g72710, LOC_Os03g18740, LOC_Os05g27880, LOC_Os03g59320, LOC_Os01g31980, LOC_Os06g07630, LOC_Os07g35740, LOC_Os11g10460, LOC_Os06g48040, LOC_Os10g02394.2, LOC_Os06g11290, LOC_Os02g53330, LOC_Os05g01710, LOC_Os11g09280, LOC_Os03g05570, LOC_Os03g12820, LOC_Os09g15510, LOC_Os03g04930, LOC_Os09g15790, LOC_Os03g31090, LOC_Os02g35090, LOC_Os03g29680, LOC_Os02g05440,
LOC_Os05g40980, LOC_Os01g70740, LOC_Os09g36290, LOC_Os11g42960.2, LOC_Os08g33720, LOC_Os01g65380.2, LOC_Os08g29520, LOC_Os01g40070, LOC_Os03g40670, LOC_Os01g67850, LOC_Os01g39310, LOC_Os03g51080, LOC_Os03g56810.1, LOC_Os06g01370, LOC_Os01g50460, LOC_Os06g45120, LOC_Os12g38290, LOC_Os03g18910, LOC_Os11g39220.2, LOC_Os04g44530, LOC_Os03g57200.3, LOC_Os08g42030.1, LOC_Os03g12390, LOC_Os06g10760, LOC_Os08g20544,
LOC_Os11g07440, LOC_Os06g36990, LOC_Os02g40860.1, LOC_Os01g62584, LOC_Os01g71010, LOC_Os03g58740, LOC_Os04g37580, LOC_Os07g39850, LOC_Os04g02670.1, LOC_Os05g44922.1, LOC_Os03g64360, LOC_Os06g01920, LOC_Os02g34560, LOC_Os08g22354, LOC_Os08g21840, LOC_Os01g38530, LOC_Os05g34760, LOC_Os11g30560, LOC_Os07g01560, LOC_Os07g17970.1, LOC_Os05g41620, LOC_Os01g56100, LOC_Os01g62420, LOC_Os06g02590, LOC_Os03g20860,
LOC_Os05g49200.1, LOC_Os06g43620, LOC_Os01g72970, LOC_Os10g38110, LOC_Os03g51250, LOC_Os04g40600.1, LOC_Os01g67960, LOC_Os02g26814, LOC_Os01g37480, LOC_Os04g19960, LOC_Os07g37550, LOC_Os07g12730, LOC_Os03g17450, LOC_Os02g57640, LOC_Os06g37160, LOC_Os01g49770, LOC_Os10g38140, LOC_Os05g03910, LOC_Os04g53710.2, LOC_Os03g55320, LOC_Os10g42190.1, LOC_Os02g02524, LOC_Os01g13390, LOC_Os09g16280, LOC_Os12g09120,
LOC_Os01g70320, LOC_Os11g11020, LOC_Os04g01320, LOC_Os03g02680, LOC_Os10g33855, LOC_Os01g61610, LOC_Os01g70190, LOC_Os08g40610, LOC_Os05g38180, LOC_Os04g54870, LOC_Os01g73880, LOC_Os01g53240, LOC_Os03g12680, LOC_Os03g28400, LOC_Os05g48980, LOC_Os06g48680, LOC_Os03g62030, LOC_Os07g40570, LOC_Os02g01010, LOC_Os12g02200.1, LOC_Os02g41904, LOC_Os05g28280, LOC_Os05g23260, LOC_Os05g50120, LOC_Os04g35410,
LOC_Os06g35520.1, LOC_Os05g45950, LOC_Os02g31100, LOC_Os12g43600, LOC_Os01g48040, LOC_Os12g40890.2, LOC_Os11g02424, LOC_Os03g13160, LOC_Os09g02530, LOC_Os02g55560, LOC_Os11g29290, LOC_Os01g73770, LOC_Os01g49190.1, LOC_Os03g42110, LOC_Os12g10740.2, LOC_Os01g32780, LOC_Os05g46720, LOC_Os09g35900, LOC_Os12g32580, LOC_Os03g31490, LOC_Os10g11060, LOC_Os05g38810, LOC_Os01g22230, LOC_Os01g50320, LOC_Os03g39000,
LOC_Os02g39930, LOC_Os07g09000, LOC_Os03g52910, LOC_Os08g38900, LOC_Os03g05980, LOC_Os07g32380, LOC_Os04g52361, LOC_Os03g51050.1, LOC_Os09g25460, LOC_Os01g46970, LOC_Os05g24550, LOC_Os01g50770, LOC_Os02g56210, LOC_Os02g46210.1, LOC_Os03g58630.1, LOC_Os06g01850, LOC_Os04g51120, LOC_Os10g31420, LOC_Os10g40550.2, LOC_Os08g06885, LOC_Os02g40260, LOC_Os02g54624, LOC_Os08g30810, LOC_Os08g04150, LOC_Os02g20170,
LOC_Os11g05880, LOC_Os02g44940, LOC_Os03g30430, LOC_Os08g42000.1, LOC_Os06g42164, LOC_Os03g63470, LOC_Os07g07690, LOC_Os03g29350, LOC_Os03g04960, LOC_Os03g30130, LOC_Os09g33500, LOC_Os03g59690, LOC_Os03g19330, LOC_Os04g45910, LOC_Os06g50950, LOC_Os05g48000, LOC_Os11g35090, LOC_Os03g63860, LOC_Os05g36340, LOC_Os09g10274, LOC_Os06g36560.2, LOC_Os03g10120, LOC_Os08g41470, LOC_Os07g48310, LOC_Os07g14280,
LOC_Os04g32950, LOC_Os06g43860, LOC_Os11g38990, LOC_Os08g08820, LOC_Os02g35470, LOC_Os03g60390, LOC_Os03g50560, LOC_Os03g17240, LOC_Os01g55510.1, LOC_Os08g04460, LOC_Os01g70770, LOC_Os01g24030, LOC_Os01g11520, LOC_Os03g57520, LOC_Os02g46680, LOC_Os08g27070.1, LOC_Os01g10010, LOC_Os02g51610.1, LOC_Os06g48780.1, LOC_Os04g57440.1, LOC_Os05g50910, LOC_Os06g06340, LOC_Os10g29470, LOC_Os06g04000, LOC_Os03g43990,
LOC_Os11g37640, LOC_Os03g60090, LOC_Os04g56990, LOC_Os04g24600, LOC_Os09g38560, LOC_Os05g01810, LOC_Os09g02710, LOC_Os08g14230, LOC_Os08g17320, LOC_Os07g48010, LOC_Os03g63330, LOC_Os06g23430.1, LOC_Os03g20330, LOC_Os01g64300, LOC_Os05g33140, LOC_Os05g44050, LOC_Os04g44500, LOC_Os04g37770, LOC_Os03g55150.1, LOC_Os01g07200, LOC_Os01g23610, LOC_Os06g02540, LOC_Os05g41130.1, LOC_Os05g35800, LOC_Os06g15360,
LOC_Os03g03600, LOC_Os02g20940, LOC_Os05g16300.1, LOC_Os07g44660, LOC_Os06g45890, LOC_Os04g31340, LOC_Os10g21266, LOC_Os01g36060, LOC_Os04g58730, LOC_Os06g22919, LOC_Os04g21600, LOC_Os07g13810, LOC_Os06g23274, LOC_Os02g49320, LOC_Os08g27850, LOC_Os04g25360, LOC_Os01g46932, LOC_Os08g04460.1, LOC_Os07g48200, LOC_Os01g65950, LOC_Os01g12160, LOC_Os02g05480, LOC_Os11g37890, LOC_Os03g55150, LOC_Os10g10700,
LOC_Os01g67134.1, LOC_Os06g38960, LOC_Os01g66720, LOC_Os10g25780, LOC_Os02g09780, LOC_Os05g32544.1, LOC_Os05g06490, LOC_Os06g39260, LOC_Os01g53920, LOC_Os03g50290, LOC_Os02g17640, LOC_Os02g19550, LOC_Os09g17840, LOC_Os01g17170, LOC_Os11g07690, LOC_Os01g72009, LOC_Os03g55540, LOC_Os10g37980, LOC_Os01g55020, LOC_Os03g14260, LOC_Os08g33680, LOC_Os05g37820, LOC_Os02g54880.1, LOC_Os04g48850, LOC_Os09g34000,
LOC_Os10g08011, LOC_Os03g50540, LOC_Os02g33820, LOC_Os06g35700, LOC_Os01g70980, LOC_Os12g41920, LOC_Os06g42000, LOC_Os01g23740, LOC_Os02g43850, LOC_Os07g15490, LOC_Os07g36820.1, LOC_Os06g48940, LOC_Os08g14640, LOC_Os08g13690, LOC_Os10g08930, LOC_Os08g37320, LOC_Os02g49440, LOC_Os08g23180, LOC_Os05g47880.2, LOC_Os01g04930, LOC_Os04g43760.2, LOC_Os12g37880, LOC_Os02g04460, LOC_Os08g02140, LOC_Os07g25420,
LOC_Os03g01014, LOC_Os06g46000, LOC_Os01g05064, LOC_Os03g04410.1, LOC_Os04g58910, LOC_Os03g48390, LOC_Os04g58560, LOC_Os09g16760, LOC_Os01g34560, LOC_Os05g09740, LOC_Os01g70210, LOC_Os04g03884, LOC_Os02g04250.1, LOC_Os03g01210, LOC_Os07g02460, LOC_Os07g07550, LOC_Os06g02210, LOC_Os06g04500, LOC_Os01g67870, LOC_Os11g01380, LOC_Os06g40360, LOC_Os05g34540.1, LOC_Os01g66560, LOC_Os11g39254, LOC_Os05g13790,
LOC_Os11g27264, LOC_Os07g08934, LOC_Os03g61150, LOC_Os01g04800, LOC_Os10g42730, LOC_Os05g15230, LOC_Os07g33997.1, LOC_Os09g28440, LOC_Os02g03060, LOC_Os03g40000, LOC_Os04g56290, LOC_Os01g67560, LOC_Os03g08624, LOC_Os11g06595, LOC_Os08g36150, LOC_Os02g34730, LOC_Os06g33880, LOC_Os12g36870, LOC_Os02g55420, LOC_Os03g19680, LOC_Os01g72260, LOC_Os08g44400, LOC_Os03g50440, LOC_Os02g30320, LOC_Os02g43020,
LOC_Os02g48660, LOC_Os03g46390, LOC_Os01g18080, LOC_Os06g22690, LOC_Os06g19750, LOC_Os03g48060, LOC_Os05g23860.1, LOC_Os06g45310, LOC_Os12g41600, LOC_Os04g52090, LOC_Os10g26150, LOC_Os01g09080, LOC_Os03g08100, LOC_Os02g58020, LOC_Os05g01700, LOC_Os01g47570.1, LOC_Os03g59220.1, LOC_Os04g43040, LOC_Os03g48080.2, LOC_Os08g33440, LOC_Os05g08930, LOC_Os01g50900, LOC_Os03g14450.2, LOC_Os05g13520, LOC_Os04g48130,
LOC_Os06g14180, LOC_Os09g33800, LOC_Os04g55520, LOC_Os04g58570.2, LOC_Os03g49490, LOC_Os07g04220.1, LOC_Os03g14900, LOC_Os01g65890, LOC_Os02g18380, LOC_Os09g33980, LOC_Os09g34140, LOC_Os02g04700, LOC_Os01g46070, LOC_Os05g41530, LOC_Os06g39344, LOC_Os08g25310.1, LOC_Os03g03860.1, LOC_Os03g48480.1, LOC_Os02g57670, LOC_Os01g14690, LOC_Os08g04390, LOC_Os12g10200, LOC_Os10g31950, LOC_Os03g04050, LOC_Os02g51910,
LOC_Os02g25780.1, LOC_Os03g12879, LOC_Os08g14320, LOC_Os02g54770, LOC_Os11g39010.1, LOC_Os01g59160, LOC_Os01g42870, LOC_Os04g02530, LOC_Os03g27010, LOC_Os08g02180, LOC_Os10g30600, LOC_Os03g19990.1, LOC_Os01g05959.1, LOC_Os07g44180, LOC_Os03g60939, LOC_Os11g46960, LOC_Os02g50040, LOC_Os02g05710, LOC_Os04g41500, LOC_Os03g51380, LOC_Os08g04350, LOC_Os03g57090, LOC_Os11g38900, LOC_Os02g03230, LOC_Os05g50190,
LOC_Os03g02200, LOC_Os02g58530, LOC_Os06g34830, LOC_Os01g51870, LOC_Os04g48230, LOC_Os07g10830, LOC_Os05g33300, LOC_Os08g37680, LOC_Os02g55300, LOC_Os11g02389, LOC_Os04g56160, LOC_Os06g29804, LOC_Os02g56140, LOC_Os05g49160, LOC_Os04g48840, LOC_Os01g06990, LOC_Os08g23810, LOC_Os07g46030, LOC_Os06g05510, LOC_Os03g22340.1, LOC_Os03g40130, LOC_Os10g26700, LOC_Os06g05020, LOC_Os06g49160, LOC_Os03g13170,
LOC_Os04g05010, LOC_Os01g59680, LOC_Os05g04220, LOC_Os12g08770, LOC_Os06g49770, LOC_Os02g57350, LOC_Os09g27240, LOC_Os04g44320, LOC_Os02g35080, LOC_Os06g51150, LOC_Os07g12630, LOC_Os10g42610, LOC_Os01g12910, LOC_Os07g02940, LOC_Os02g15750, LOC_Os06g03800, LOC_Os02g57150.1, LOC_Os01g17150, LOC_Os02g09140, LOC_Os03g03949, LOC_Os04g31910, LOC_Os07g01620, LOC_Os02g41590, LOC_Os01g18210, LOC_Os05g51420,
LOC_Os04g43824, LOC_Os07g39350, LOC_Os04g20330, LOC_Os08g43790, LOC_Os06g44610, LOC_Os06g11490, LOC_Os01g65380, LOC_Os02g39830, LOC_Os01g55870, LOC_Os01g70170, LOC_Os01g10210, LOC_Os03g43430, LOC_Os11g04500, LOC_Os01g57210, LOC_Os05g49320, LOC_Os02g01920, LOC_Os02g44540, LOC_Os04g41970, LOC_Os01g21560, LOC_Os05g43790, LOC_Os06g19070, LOC_Os05g04410, LOC_Os02g25060, LOC_Os08g24946, LOC_Os12g25120,
LOC_Os01g70720, LOC_Os03g61500, LOC_Os09g35010, LOC_Os01g02880, LOC_Os03g22340, LOC_Os03g51390, LOC_Os02g05030.1, LOC_Os04g45670, LOC_Os08g14580, LOC_Os01g60790, LOC_Os04g57790, LOC_Os03g61680, LOC_Os04g38310, LOC_Os01g24710, LOC_Os08g32980, LOC_Os06g04450, LOC_Os06g35410, LOC_Os04g01570, LOC_Os03g53150, LOC_Os12g06660.1, LOC_Os01g71300, LOC_Os03g57450, LOC_Os01g03330, LOC_Os12g40115, LOC_Os07g08410,
LOC_Os09g15480, LOC_Os02g12650, LOC_Os07g06830, LOC_Os03g16740, LOC_Os07g10600, LOC_Os10g35020, LOC_Os08g14460, LOC_Os05g50570, LOC_Os04g37904, LOC_Os11g05240.1, LOC_Os07g43870, LOC_Os10g36650.1, LOC_Os08g42420, LOC_Os01g66250, LOC_Os06g05480.1, LOC_Os12g44380, LOC_Os11g02130, LOC_Os04g49680.1, LOC_Os05g37330.1, LOC_Os04g38750, LOC_Os01g51634, LOC_Os01g22510, LOC_Os07g23570, LOC_Os12g40260, LOC_Os03g08754,
LOC_Os01g35050, LOC_Os10g17260, LOC_Os03g61260, LOC_Os03g08730, LOC_Os03g03770.1, LOC_Os06g41790, LOC_Os03g54050, LOC_Os03g21664, LOC_Os03g44560.1, LOC_Os12g44040, LOC_Os02g03740, LOC_Os07g37100, LOC_Os01g26970.1, LOC_Os08g28730.1, LOC_Os07g40250, LOC_Os08g31860, LOC_Os01g72690, LOC_Os02g58030, LOC_Os08g41210, LOC_Os02g56120, LOC_Os02g34560.2, LOC_Os09g19734, LOC_Os01g02940, LOC_Os02g49080, LOC_Os01g25880,
LOC_Os05g10780, LOC_Os09g02770, LOC_Os04g53930, LOC_Os01g01660, LOC_Os08g40510, LOC_Os10g28350.1, LOC_Os01g14020, LOC_Os02g02870.1, LOC_Os10g36480, LOC_Os01g70240, LOC_Os03g57500, LOC_Os01g37280, LOC_Os07g39560, LOC_Os01g58730, LOC_Os02g48560, LOC_Os01g56680, LOC_Os01g20181, LOC_Os02g38230.1, LOC_Os08g33710, LOC_Os07g33780, LOC_Os02g54530, LOC_Os05g01210, LOC_Os07g31380, LOC_Os03g15590, LOC_Os05g51540,
LOC_Os03g61240, LOC_Os05g06330, LOC_Os06g46570, LOC_Os07g48280, LOC_Os07g47670.2, LOC_Os01g42430, LOC_Os04g36760, LOC_Os02g44820, LOC_Os09g04670, LOC_Os02g52430, LOC_Os08g42390, LOC_Os03g15050, LOC_Os02g07690, LOC_Os05g41120.1, LOC_Os10g20090, LOC_Os08g29570, LOC_Os07g35410, LOC_Os03g55784, LOC_Os03g43590, LOC_Os06g23430, LOC_Os06g06350.1, LOC_Os07g44090, LOC_Os01g16240.1, LOC_Os07g46350, LOC_Os02g44290,
LOC_Os09g31180.1, LOC_Os01g39790, LOC_Os02g38060, LOC_Os03g22800, LOC_Os01g31360, LOC_Os01g40290, LOC_Os03g15940, LOC_Os04g52800.2, LOC_Os01g15979.1, LOC_Os02g03580, LOC_Os03g20100, LOC_Os03g12460, LOC_Os08g41670, LOC_Os04g45200, LOC_Os05g04520, LOC_Os08g37800, LOC_Os01g54730, LOC_Os06g02220, LOC_Os04g31520, LOC_Os12g38010, LOC_Os04g38610, LOC_Os03g45710, LOC_Os05g04700, LOC_Os03g17120, LOC_Os01g05630,
LOC_Os12g38360, LOC_Os03g64060, LOC_Os03g52450, LOC_Os11g32480, LOC_Os02g02410.1, LOC_Os09g07830, LOC_Os06g03760.1, LOC_Os02g48964, LOC_Os07g45320, LOC_Os05g01600, LOC_Os01g08260, LOC_Os03g16874, LOC_Os07g46510, LOC_Os12g38910, LOC_Os05g05320, LOC_Os11g05570, LOC_Os09g32620, LOC_Os09g29510, LOC_Os02g10310, LOC_Os07g36264.1, LOC_Os03g59360, LOC_Os09g37230, LOC_Os01g52240, LOC_Os08g36840, LOC_Os06g35650.1,
LOC_Os06g11030, LOC_Os04g02140, LOC_Os02g57510, LOC_Os07g36170, LOC_Os02g46500.1, LOC_Os09g36200, LOC_Os07g33240, LOC_Os06g17870.2, LOC_Os02g57180, LOC_Os04g57720, LOC_Os01g05670, LOC_Os11g05110, LOC_Os01g35040, LOC_Os02g54080, LOC_Os12g19350, LOC_Os04g37790, LOC_Os01g65230, LOC_Os03g13490, LOC_Os12g35640, LOC_Os02g01540, LOC_Os05g34830, LOC_Os04g36670, LOC_Os01g13060, LOC_Os01g54400, LOC_Os05g49800,
LOC_Os05g40010, LOC_Os02g50210, LOC_Os02g31867, LOC_Os05g45020, LOC_Os03g02080, LOC_Os01g61810, LOC_Os01g16190.1, LOC_Os02g10940, LOC_Os10g28050, LOC_Os03g19560, LOC_Os01g58024, LOC_Os07g12200, LOC_Os07g44550.1, LOC_Os04g38790, LOC_Os01g38500, LOC_Os04g41920, LOC_Os03g03770, LOC_Os10g38700, LOC_Os02g16450, LOC_Os07g34650, LOC_Os02g33060, LOC_Os10g41710, LOC_Os06g44890, LOC_Os08g09250, LOC_Os02g17900,
LOC_Os08g28860, LOC_Os02g49650, LOC_Os05g23130, LOC_Os09g24690, LOC_Os01g69140.1, LOC_Os01g67180, LOC_Os06g38660, LOC_Os03g18200, LOC_Os05g36270, LOC_Os04g52130.1, LOC_Os10g05980, LOC_Os05g43950, LOC_Os12g01560, LOC_Os01g19800.2, LOC_Os02g55980, LOC_Os03g43770, LOC_Os01g01369, LOC_Os06g14400, LOC_Os01g01700, LOC_Os11g34350, LOC_Os05g34550, LOC_Os02g07110, LOC_Os03g44610, LOC_Os01g32800, LOC_Os04g56510,
LOC_Os01g10950, LOC_Os01g17279, LOC_Os08g20570, LOC_Os04g05050, LOC_Os04g06790, LOC_Os03g31679, LOC_Os02g16880, LOC_Os01g11230, LOC_Os03g19670, LOC_Os01g57570, LOC_Os03g15720, LOC_Os06g40415, LOC_Os03g49150, LOC_Os02g05630, LOC_Os12g04934, LOC_Os04g50990, LOC_Os12g05110, LOC_Os02g07680, LOC_Os01g12650.1, LOC_Os06g35730, LOC_Os01g50100, LOC_Os01g08400, LOC_Os03g01090, LOC_Os10g35220, LOC_Os12g03090.1,
LOC_Os01g47070, LOC_Os12g31850.1, LOC_Os02g55134, LOC_Os08g43560, LOC_Os08g08840, LOC_Os07g47990, LOC_Os12g08850, LOC_Os04g52400, LOC_Os03g15960, LOC_Os01g67500, LOC_Os07g09600, LOC_Os12g36640, LOC_Os10g25090, LOC_Os12g04990, LOC_Os03g16220, LOC_Os06g46950, LOC_Os02g35500, LOC_Os08g09940.1, LOC_Os02g11890, LOC_Os08g41340, LOC_Os02g56960, LOC_Os09g39380, LOC_Os03g56670, LOC_Os07g31884, LOC_Os01g43080,
LOC_Os05g51550, LOC_Os05g04690.1, LOC_Os09g27010.1, LOC_Os04g45480, LOC_Os08g36590, LOC_Os12g22090, LOC_Os01g10840, LOC_Os03g30920, LOC_Os03g47960, LOC_Os01g08270, LOC_Os08g33380, LOC_Os04g55850, LOC_Os03g62580, LOC_Os12g05540, LOC_Os11g16370, LOC_Os03g59225, LOC_Os04g57750, LOC_Os05g03174.1, LOC_Os08g02690.1, LOC_Os04g38914, LOC_Os01g47420, LOC_Os10g31330, LOC_Os01g37980, LOC_Os02g47640, LOC_Os02g40680,
LOC_Os07g01150, LOC_Os10g28710, LOC_Os08g16559, LOC_Os04g57140, LOC_Os02g17304, LOC_Os02g41650, LOC_Os06g49990, LOC_Os10g42100, LOC_Os04g49940, LOC_Os01g64690, LOC_Os10g35370, LOC_Os02g47600, LOC_Os08g32870, LOC_Os12g07710.1, LOC_Os06g48170, LOC_Os06g47970, LOC_Os03g17520, LOC_Os02g16620, LOC_Os07g47180, LOC_Os04g55240, LOC_Os05g35340, LOC_Os03g59740, LOC_Os04g33470, LOC_Os02g57830, LOC_Os03g08280.1,
LOC_Os04g44500.1, LOC_Os01g02900, LOC_Os05g44100.1, LOC_Os05g06720, LOC_Os01g41220, LOC_Os01g65094, LOC_Os09g36220, LOC_Os06g49500, LOC_Os08g31470, LOC_Os03g08270, LOC_Os11g38959, LOC_Os03g48930, LOC_Os09g12600, LOC_Os02g57370, LOC_Os06g36390, LOC_Os06g48960, LOC_Os03g59060, LOC_Os07g41360, LOC_Os07g22710, LOC_Os04g51950, LOC_Os05g36320, LOC_Os08g40880, LOC_Os07g36590, LOC_Os10g30880, LOC_Os08g17500,
LOC_Os10g41940, LOC_Os01g46370, LOC_Os05g01250, LOC_Os01g61460.2, LOC_Os01g09220, LOC_Os10g39810, LOC_Os03g11320, LOC_Os01g64470, LOC_Os07g28644.1, LOC_Os09g32200, LOC_Os01g16152, LOC_Os01g16910, LOC_Os05g49120, LOC_Os02g33180, LOC_Os04g44830, LOC_Os03g57320.1, LOC_Os09g37100.1, LOC_Os05g09280, LOC_Os02g06390, LOC_Os03g10700, LOC_Os04g57330, LOC_Os03g26820, LOC_Os09g31120.1, LOC_Os02g09940, LOC_Os05g33880,
LOC_Os02g43590, LOC_Os09g06770, LOC_Os07g07410, LOC_Os05g01290, LOC_Os01g08760, LOC_Os03g53340, LOC_Os01g74650, LOC_Os01g17065, LOC_Os03g63554, LOC_Os01g01520.1, LOC_Os07g46160, LOC_Os07g44460.1, LOC_Os09g25310, LOC_Os04g44540, LOC_Os05g11710, LOC_Os12g25210, LOC_Os01g56790, LOC_Os07g33680, LOC_Os08g06120, LOC_Os12g08280, LOC_Os10g17280, LOC_Os06g30950, LOC_Os02g55610, LOC_Os08g38960, LOC_Os04g25570,
LOC_Os12g02040, LOC_Os05g44170, LOC_Os04g51780, LOC_Os04g33920, LOC_Os12g24490, LOC_Os01g61044, LOC_Os08g42370, LOC_Os01g41610, LOC_Os05g38264, LOC_Os10g37230, LOC_Os04g40310, LOC_Os12g32992, LOC_Os01g42880.1, LOC_Os03g17810, LOC_Os04g31270, LOC_Os05g43530.1, LOC_Os05g03190, LOC_Os08g37310, LOC_Os02g31080, LOC_Os07g26460, LOC_Os01g62890, LOC_Os10g24900, LOC_Os05g34770, LOC_Os04g39150, LOC_Os01g51120

Cell type: root hair cell, root epidermis
Plant Ontology: PO:0000256
